Organism: Arabidopsis thaliana
Source: Gene Ontology annotations
Aspect: biological process
Evidence codes: IEA electronic annotation

Genes annotated directly: involved in, IEA (9):
- SBE2.1 (starch branching enzyme 2.1)
- EMB2729 (Alpha amylase family protein)
- ADG1 (ADP glucose pyrophosphorylase 1)
- APL2 (ADPGLC-PPase large subunit)
- APS2
- APL1 (ADP glucose pyrophosphorylase large subunit 1)
- APL3 (Glucose-1-phosphate adenylyltransferase family protein)
- APL4 (Glucose-1-phosphate adenylyltransferase family protein)
- SBE2.2 (starch branching enzyme 2.2)

GO term: glycogen biosynthetic process
The chemical reactions and pathways resulting in the formation of glycogen, a polydisperse, highly branched glucan composed of chains of D-glucose residues.
Identifier: GO:0005978
Synonyms: glycogen anabolism; glycogen biosynthesis; glycogen formation; glycogen synthesis
Parent terms: is a glycogen metabolic process; is a glucan biosynthetic process
